STAT family protein binding
Drosophila melanogaster, Gene Ontology annotations

Binding to a member of the signal transducers and activators of transcription (STAT) protein family. STATs are, as the name indicates, both signal transducers and transcription factors. STATs are activated by cytokines and some growth factors and thus control important biological processes including cell growth, cell differentiation, apoptosis and immune responses.

Identifier: GO:0097677
Synonyms: signal transducers and activators of transcription family protein binding
Parent terms: is a RNA polymerase II-specific DNA-binding transcription factor binding
Aspect: molecular function
Evidence codes: IDA direct assay; IPI physical interaction

Genes annotated directly (4):
- dome (domeless): enables, IPI with Stat92E PMID:26658615
- et (eye transformer): enables, IPI with Stat92E PMID:26658615
- Sarm (Sterile alpha and Armadillo motif): enables, IDA (has input Stat92E; part of positive regulation of receptor signaling pathway via STAT; part of antiviral innate immune response) PMID:36817462
- Su(var)2-10 (Suppressor of variegation 2-10): enables, IPI with Stat92E (part of negative regulation of receptor signaling pathway via JAK-STAT) PMID:11504941
